Structure: median nerve
Species: Mus musculus
Database: Alliance of Genome Resources curated wild-type expression
Identifier: EMAPA:17277
Parent terms: is a peripheral nerve; part of brachial plexus
Aspect: anatomical structure

Genes expressed here (1):
- Nefm (neurofilament, medium polypeptide): (TS19, immunohistochemistry) PMID:21156168; (TS20, immunohistochemistry) PMID:21156168; 3 more
